# blood platelet

Organism: Homo sapiens
Source: Harmonizome dataset TISSUES Curated Tissue Protein Expression Evidence Scores
Set type: tissue
Association: protein-tissue associations by integrating evidence from manual literature curation
Measurement: association by literature curation

A minute, nonnucleated, disklike cytoplasmic body found in the blood plasma of mammals that is derived from a megakaryocyte and functions to promote blood clotting. (BRENDA Tissue and Enzyme Source Ontology, BTO_0000132)

Genes (516):
DYNLRB1, RUVBL2, SNX17, NPHS1, MLC1, SUSD1, RAP1A, ARL6IP5, NCAPG, CTPS1, LYN, HBA2, SLC18A2, FYB1, GLDC, FGG, CD63, NRBP1, ARPC1A, PSMD12, GP1BB, ARHGAP6, ITGB3, EMILIN1, SPTBN1,
NEK2, MAP3K5, OSBPL3, ESYT1, SEPTIN6, DTD1, TMEM40, SHC2, IRS2, PPP1R12A, CCNY, VWF, VPS4B, ACTG1, LIMA1, SLC9A1, FBXL20, PLA2G4C, SRC, PEAR1, PGM2, UBE2V2, AMPD2, STX7, CTTN,
FCER1G, VDAC2, EIF4G3, AHSG, COG5, SPN, ARPC2, TMSB15A, PCDHB16, MAP3K2, PTPN12, CANX, APOA1, VCP, CLPTM1, MARK2, PRDX6, HSPB1, BAG6, CFL1, HTR2A, ARHGEF12, THBS1, BNIP2, SNTB1,
RAN, GLB1, EHD3, VDAC1, RHOA, GSTP1, TRPC6, LY6G6D, PPA2, MAPRE2, ARPC5, IFT81, CD9, DDTL, MAP2K2, NCK1, PELO, CD68, EIF4G2, SERPINB1, MTDH, ECH1, SNORA29, HTT, MPIG6B,
RAB31, LGALS1, PDIA3, HSP90AB1, CAPZA2, RGS18, ADD3, ATP5PO, HPS4, SKIC2, USP24, TNIK, STIM1, LTBP1, PSMD5, ACLY, EEF1G, TBXAS1, DBN1, FLNA, RAB1A, DOCK10, RAB14, ASAP1, PDLIM5,
LPIN2, MAVS, PTPN7, ZNF185, SERPINA1, YARS1, PDE4D, MAP1B, TMEM109, F5, ME2, MYH9, SVIL, BTK, HUWE1, KALRN, YWHAZ, ITGA2, TOMM70, GPD2, TAGLN2, MYLK, ERO1B, CLTC, BOLA2,
LMAN1, GRK2, EPS15, PKM, S100A6, TKT, TAOK1, SNX3, FGB, RAB6A, HINT1, ALB, CTSD, SEMA4D, LAT, ZYX, RSU1, IVD, SEPTIN11, ERP44, PPID, ABLIM3, PSEN1, COTL1, ZC3HAV1,
ALDOA, DSTN, SCRN1, TBC1D5, HPSE, HADHB, CNN2, TRIP10, NAPA, SYTL4, DNM1, BCR, DCXR, C9, SERPINC1, ZW10, AP3B1, SCFD1, SLC39A7, RAB11A, GRAP2, NHERF1, TLN1, PFKL, GP5,
NCKIPSD, AGFG1, MIF, PRR4, EIF4EBP1, ADCY6, MICALL2, WDR1, TSC1, PPBP, GMIP, HLA-A, ADAM10, ATP8A1, FAAH, SH3GL1, CCT4, STK10, DIAPH1, F11R, ARHGAP35, ASAH1, EIF3D, EIF4H, IPO7,
TMX1, FGD3, RAP1B, TTR, FKBP1A, HSP90B1, RARS1, SMS, AP1M1, FYN, RAB3GAP2, COPS3, RCHY1, EIF2B5, PCDHA2, CARD9, PLA2G4A, CAPZB, PRKAR2A, ABLIM1, CCDC6, TMBIM1, FGA, TUFM, CSNK2A1,
CHMP2A, RAB37, SEBOX, APP, ASAP2, COASY, ACTB, CD151, CDKN2D, SULT1A4, RALBP1, PDLIM1, SEC13, WAS, CASS4, RPN2, DNM1L, TNS1, PNP, CMTM6, CD226, SEC22B, SRGAP3, CARHSP1, ERBIN,
TSC22D4, NOS3, PRKCSH, PPP1R2, CDS2, MYO9B, PTDSS2, EIF5B, S100A4, PDE3A, YWHAH, ITPKB, CD109, ABI1, IFI35, RAB32, SYNRG, HSPE1, PPP1R14A, CLIP2, UBE2K, YWHAB, YWHAE, VAMP3, P2RX1,
KIF13B, GATB, PDCD10, NPLOC4, MAPK14, RAB27B, ATL1, MOB1A, LSM14A, P4HB, UBE2G1, SYK, CLIC4, SEPTIN5, TIMP1, ACBD3, MYO18A, SCAMP2, PPP1CA, ETF1, CTIF, TJP2, PRKCD, TUBA4A, C3,
PLOD2, LY6G6F, PRRC2A, MAP4, SNAP23, ANKRD12, GAS2L1, EIF2S3, RALA, PRKAA1, ARHGEF2, GIT1, IL6ST, FHL1, CERS2, SEPTIN2, TPM3, ANXA3, ITGA6, LCP2, SAMHD1, DOK1, EHD1, LYPLAL1, LASP1,
MANF, PPME1, RAP2B, RABEP1, ACTN1, OSBP, DNAJC5, CLASP1, HBA1, EBAG9, BOLA2B, HSPD1, NCK2, HDGF, DAD1, SHANK3, TBXA2R, CXCL5, SLA, ANKIB1, SUGT1, PPP1CB, ATP2A3, OSTF1, STARD3NL,
COG3, DDT, PDHA1, FLII, CGN, GSN, DBNL, PYGB, HSP90AA1, UTY, CLU, GP1BA, ENDOD1, MAP3K7, ARHGAP1, PDAP1, FHOD1, TST, ANK1, GBF1, PGRMC1, BCKDHA, FRMD4B, ANKS1A, VCL,
KSR1, PDLIM7, VASP, FERMT3, TUBB1, STK39, LRMDA, RAPGEF2, MAGED2, ECE1, RAB11B, NDUFA11, VAPB, DCTN2, PPIA, DDX18, PRMT5, PTK2B, TM9SF4, PSMD11, LIMS1, MAPK13, SBDS, UBE4A, ALAD,
TXNL1, MYCBP, RPS14, SCARF1, ISL1, STXBP5, CDC42EP1, CYB5R1, PSMC2, EMD, DOK3, ADD1, CAP1, AP3D1, SULT1A3, YWHAQ, MINK1, TGFB1, G6PD, MSN, FARSA, TMEM258, DBI, CCT2, PRG4,
UBA7, CTSA, CCT6A, GAPDH, HYOU1, PRKAB1, EIF4G1, SRP68, GP9, DMTN, KRT1, EIF4ENIF1, CAMK1, KRT12, TPM4, RETREG2, JPT1, SORT1, CALU, RASA3, MMRN1, TREML1, MTSS1, NSFL1C, ARPC3,
SORD, REPS1, ADRA2A, ABCF1, SPTB, CD36, PTGS1, CAT, ABHD16A, EXOC1, SELP, PAK2, ZDHHC8, NAGK, PRKCB, FLNC, ACSS2, PTGES3, PRKCA, MATK, TJAP1, IQGAP2, MYO18B, APRT, CD2AP,
P2RY1, CAVIN2, MTHFD1, PDCD5, MAPK1, COPB2, RTN1, CAPN2, PRKAR1A, TMEM245, SLC6A4, UBASH3B, GNG5, SYAP1, YWHAG, TC2N
